Organism: Homo sapiens
Source: Gene Ontology annotations
Aspect: biological process
Evidence codes: IBA biological aspect of ancestor; IDA direct assay; IEA electronic annotation; IMP mutant phenotype; ISS sequence or structural similarity

Genes annotated directly (7):
- ASAH2 (N-acylsphingosine amidohydrolase 2): involved in, IMP PMID:10781606; IMP PMID:15946935; IDA PMID:16229686; IDA PMID:17475390; 4 more
- ACER1 (alkaline ceramidase 1): involved in, IMP PMID:20207939; ISS; IBA
- ASAH1 (N-acylsphingosine amidohydrolase 1): involved in, IMP PMID:10610716; IDA PMID:12815059; IEA
- ACER2 (alkaline ceramidase 2): involved in, IMP PMID:16940153; IMP PMID:20207939; IBA
- ACER3 (alkaline ceramidase 3): involved in, IMP PMID:20207939; IMP PMID:26792856; IDA PMID:30575723; IEA
- CEL (carboxyl ester lipase): involved in, IBA
- ASAH2B (N-acylsphingosine amidohydrolase 2B): involved in, IEA

Further genes annotated to more specific terms (16):
- GALC (galactosylceramidase)
- GBA2 (glucosylceramidase beta 2)
- LCT (lactase)
- GM2A (ganglioside GM2 activator)
- GLB1 (galactosidase beta 1)
- GBA3 (glucosylceramidase beta 3 (gene/pseudogene))
- HEXB (hexosaminidase subunit beta)
- PSAP (prosaposin)
- HEXA (hexosaminidase subunit alpha)
- GBA1 (glucosylceramidase beta 1)
- NEU1 (neuraminidase 1)
- NEU2 (neuraminidase 2)
- GLA (galactosidase alpha)
- ARSA (arylsulfatase A)
- NEU4 (neuraminidase 4)
- NEU3 (neuraminidase 3)

GO term: ceramide catabolic process
The chemical reactions and pathways resulting in the breakdown of ceramides, any N-acetylated sphingoid.
Identifier: GO:0046514
Synonyms: ceramide breakdown; ceramide catabolism; ceramide degradation
Parent terms: is a ceramide metabolic process; is a sphingolipid catabolic process
Child terms with annotated genes: ganglioside catabolic process (10); glycosylceramide catabolic process (7)
